Compound: PD231886
Species: Homo sapiens
Database: Probes & Drugs

Targets (5):
- HTT (huntingtin): biochemical pActivity 5.15
- FFP: biochemical pActivity 4.35
- TGR: biochemical pActivity 4.2
- RORC (RAR related orphan receptor C): biochemical pActivity 4.5
- AMPC: biochemical pActivity 4.0
